epsilon DNA polymerase complex
Sus scrofa, Gene Ontology annotations

A heterotetrameric DNA polymerase complex that catalyzes processive DNA synthesis in the absence of PCNA, but is further stimulated in the presence of PCNA. The complex contains a large catalytic subunit and three small subunits, and is best characterized in Saccharomyces, in which the subunits are named Pol2p, Dpb2p, Dpb3p, and Dpb4p. Some evidence suggests that DNA polymerase epsilon is the leading strand polymerase; it is also involved in nucleotide-excision repair and mismatch repair.

Identifier: GO:0008622
Synonyms: DNA polymerase epsilon complex
Parent terms: is a DNA polymerase complex; is a nuclear protein-containing complex; part of nuclear chromosome
Aspect: cellular component
Evidence codes: IBA biological aspect of ancestor; IEA electronic annotation

Genes annotated directly (4):
- POLE (DNA polymerase epsilon, catalytic subunit): part of, IEA; IBA
- POLE2 (DNA polymerase epsilon 2, accessory subunit): part of, IEA; IBA
- POLE3 (DNA polymerase epsilon 3, accessory subunit): part of, IBA; IEA
- POLE4 (DNA polymerase epsilon 4, accessory subunit): part of, IBA; IEA
